microRNA set: L-serine-phosphatidylethanolamine phosphatidyltransferase activity (GO:0106245)
Species: Mus musculus
Database: miEAA, GO Annotations indirect mature

microRNAs (12):
- mmu-miR-1b-5p
- mmu-miR-297b-3p
- mmu-miR-466a-3p
- mmu-miR-466b-3p
- mmu-miR-466c-3p
- mmu-miR-466d-3p
- mmu-miR-466e-3p
- mmu-miR-466m-3p
- mmu-miR-466o-3p
- mmu-miR-466p-3p
- mmu-miR-467g
- mmu-miR-687
